PMC9538974-JCB 202111137 TableS3.xlsx-AD16 EX527 Down Genes GO BP-Unnamed 98
Homo sapiens, Enrichr library Rummagene signatures

Study: PMC9538974
Set type: gene sets mined from supplementary tables of open-access papers
Resource: https://rummagene.com/

Labelled down (16):
GPR173 ATP6AP2 NFATC2 ANGPT4 PIK3IP1 MYPN HPD BBS4 WNK4 SDC1 LRIG3 PNKD LRP4 ADGRB1 EFEMP1 P3H1
